Organism: Mus musculus
Source: MSigDB 2026.2.Mm, GO molecular function

Members (13):
- H6pd (hexose-6-phosphate dehydrogenase (glucose 1-dehydrogenase))
- Dhrs7 (dehydrogenase/reductase 7)
- Kcnab1 (potassium voltage-gated channel, shaker-related subfamily, beta member 1)
- Cbr1b (carbonyl reductase 1B)
- Dhrs1 (dehydrogenase/reductase 1)
- Hsd11b1 (hydroxysteroid 11-beta dehydrogenase 1)
- Cbr1 (carbonyl reductase 1)
- Dhrs4 (dehydrogenase/reductase 4)
- Dhrs2 (dehydrogenase/reductase member 2)
- Dcxr (dicarbonyl L-xylulose reductase)
- Cbr2 (carbonyl reductase 2)
- Cbr3 (carbonyl reductase 3)
- Dhrs7l (dehydrogenase/reductase 7 like 1)

Gene set: GOMF_CARBONYL_REDUCTASE_NADPH_ACTIVITY
carbonyl reductase (NADPH) activity
Exact source: GO:0004090
